Organism: Homo sapiens
Source: SynGO expert annotations, shown on human orthologs

Genes annotated directly (2):
- ARL8A (ARF like GTPase 8A): (Intact tissue, Genetic transformation, Over-expression, Confocal) PMID 20547129
- ARL8B (ARF like GTPase 8B): (Intact tissue, Genetic transformation, Over-expression, Confocal) PMID 20547129

Synaptic term: regulation of anterograde synaptic vesicle transport
Identifier: GO:1903742
Parent terms: under anterograde synaptic vesicle transport
